# regulation of cellular response to insulin stimulus

Organism: Xenopus laevis
Source: Gene Ontology annotations
Aspect: biological process
Evidence codes: IEA electronic annotation

Any process that modulates the frequency, rate or extent of cellular response to insulin stimulus.

Genes annotated directly (2):
- bglap.S (bone gamma-carboxyglutamate protein S homeolog): acts upstream of or within, IEA
- bglap2.S (bone gamma-carboxyglutamate (gla) protein (osteocalcin) 2 S homeolog): acts upstream of or within, IEA

Further genes annotated to more specific terms (2):
- pid1.L (phosphotyrosine interaction domain containing 1 L homeolog)
- pid1.S (phosphotyrosine interaction domain containing 1 S homeolog)

Identifier: GO:1900076
Parent terms: is a regulation of response to stimulus; is a regulation of cellular process
Regulates: regulates cellular response to insulin stimulus
Child terms with annotated genes: negative regulation of cellular response to insulin stimulus (2)
